MYSM1 (Myb like, SWIRM and MPN domains 1)
Homo sapiens, ChEA3 tissue library, osteoblast

Content: genes co-expressed with the factor in samples of this tissue

Co-expressed genes (300):
NKTR, FNBP4, OGA, CCNT2, ZNF655, SRSF11, SON, PRPF39, YTHDC2, PRP4K, FKTN, RIMKLB, CCDC146, GGNBP2, PAXBP1, ZBED5, THOC2, RBM26, ZFC3H1, ZNF449, BTAF1, MARCHF6, ZNF418, SUN1, OTUD4,
RP11-295P9.13, FBXO11, RALGAPB, ZDHHC17, ZNF12, ZKSCAN8, GON4L, USP48, GOLGA8A, DMTF1, LPGAT1, UBXN4, NR2C1, MED23, CLIC4, SOS1, SMC5, EXOG, PPIEL, ETAA1, TSSK4, OR2C3, ATP11B, CCDC39, ZNF248,
FOXJ3, TM9SF3, BTN2A3P, GLT8D1, VDAC1P8, VPS36, SPTAN1, NSD3, NIPBL, MON2, SCAF8, ATXN7, BMPR2, SCAF11, TARBP1, RNPC3, RP11-762H8.2, TRAPPC11, WDR26, ZNF224, METTL14, KIAA0232, LATS1, ZNF318, NPEPPS,
BPTF, RCOR3, DDX5, SS18, RNF38, FHIP2A, ZNF662, ZFP28, MARCHF7, RNF19A, AKAP11, CAPRIN2, TAF1, ZC3H7A, TRMT13, TBC1D3P5, ZNF441, KIF3A, RP11-419C5.2, ZNF251, NFAT5, ZNF84, TBC1D3B, POGZ, CTD-2623N2.3,
RGL4, LANCL1, NF1, ADAM9, SETD2, ARID4B, ZDHHC21, KMT5B, CRYGS, ZNF189, TMEM87A, NRBP2, SLC38A2, ZNF300, SF3B1, SPIN3, PPP4R1L, BMS1P1, DSTNP1, NAPEPLD, BCLAF3, ABI2, RPS6KB1, ZNF10, NPHP3,
DCAF17, ZNF354C, AGL, TJP1, SENP6, RNF139, STK38, BMS1P4, DCAF8, RP11-488L18.4, PHLPP2, ANAPC4, GTF2I, MRPS31P5, RFX7, FEM1B, ARPC4-TTLL3, MARCHF1, MASP2, CRYZP1, POMT1, SGMS2, AFF4, COG3, PGAP1,
FAM91A1, QKI, CCDC80, ZNF700, RBM5, MTX3, REV1, TEAD1, PJVK, TMEM131, FBN1, PNISR, PPP2R5E, HYCC2, HEG1, PIGK, DDHD2, TIGD7, PTPN21, TTC13, CREBZF, SLC9A6, RP11-632K20.7, SLC25A36, ITFG1,
RP11-521C10.1, ZNF182, OTUD3, DAAM1, TIA1, WNK1, PAFAH1B1, CPEB2, PEX1, RP1-290F12.3, GMCL1, DAG1, PPM1A, OGT, TAB3, COLQ, PKN2, RBM33, SS18L1, DPP8, UBXN7, RBAK, SEC24B, ATRN, DPY19L4,
EBLN2, MET, SOS2, MAP4K5, IL18BP, RBP5, PLAGL1, LMBR1, ZBTB11, GLS, RAB3GAP1, MIA3, ZNF287, KIAA0753, UBN2, GOLM2, GOLGA6L5P, CMTR2, CRIPAK, CPNE3, ZNF577, ZNF800, SPOPL, ASAP1, RNF103,
PON2, NAALADL2, ZFP3, FBXO3, CLCC1, ELOCP19, CDC16, KLRA1P, CD164, GPR107, HNRNPDL, DNAJB14, PRKAA1, FBXL17, LIMA1, FCHSD2, TMEM168, PLEKHG4, GOLGA8B, CAPN7, FAM13B, VPS13A, ATAT1, ZFP62, KCTD3,
NR2C2, LRRC39, SMARCD3, STX16-NPEPL1, RABGEF1, NCKAP1, ADAM10, THOC1, EIF4G3, MSANTD2, POLG2, TMX3, NPIPB4, YTHDF3, ZNF112, OVGP1, ZBTB1, CGGBP1, VPS54, CTC-493P15.2, SEPTIN2, FAN1, BRD10, IGLV5-52, AC063976.7,
TMED10, DOP1A, MEF2A, SAXO4, UBE2FP3, SH3YL1, RPS6KA3, MORC3, HCG9P5, RNF146, ZMYND11, ZNF134, INCA1, CEP290, PKD2, PIAS1, CNTNAP1, ATP6AP2, ENTPD4, CDC50A, TBC1D19, OSBPL7, TM9SF2, IPO8, BRAF
